Organism: Rattus norvegicus
Source: miRDB v6.0
Method: targets predicted by MirTarget, scored from 50 to 100; a score above 80 is most likely real

Predicted targets, score 80 to 90 (49):
- Arf6 (ARF GTPase 6)
- Bsg (basigin)
- Cln8 (CLN8, transmembrane ER and ERGIC protein)
- Cnbp (CCHC-type zinc finger, nucleic acid binding protein)
- Cyrib (CYFIP related Rac1 interactor B)
- Dcdc2a (doublecortin domain containing 2a)
- Dnd1 (DND microRNA-mediated repression inhibitor 1)
- Dnm1 (dynamin 1)
- Entr1 (endosome associated trafficking regulator 1)
- Gab1 (GRB2-associated binding protein 1)
- Gltp (glycolipid transfer protein)
- Golt1b (golgi transport 1B)
- Gsn (gelsolin)
- Hikeshi (heat shock protein nuclear import factor hikeshi)
- Hnrnph1 (heterogeneous nuclear ribonucleoprotein H1)
- Jam3 (junctional adhesion molecule 3)
- Jkamp (JNK1/MAPK8-associated membrane protein)
- Kcna1 (potassium voltage-gated channel subfamily A member 1)
- Klhl42 (kelch-like family, member 42)
- Lix1l (limb and CNS expressed 1 like)
- Lmbr1 (limb development membrane protein 1)
- Lrrc55 (leucine rich repeat containing 55)
- Mettl9 (methyltransferase 9, His-X-His N1(pi)-histidine)
- Mmp17 (matrix metallopeptidase 17)
- Mynn (myoneurin)
- Myzap (myocardial zonula adherens protein)
- Nalcn (sodium leak channel, non-selective)
- Nxph1 (neurexophilin 1)
- Ogn (osteoglycin)
- Olfml2a (olfactomedin-like 2A)
- Paqr9 (progestin and adipoQ receptor family member 9)
- Ppm1l (protein phosphatase, Mg2+/Mn2+ dependent, 1L)
- Ppp6c (protein phosphatase 6, catalytic subunit)
- Prf1 (perforin 1)
- Rap2c (RAP2C, member of RAS oncogene family)
- Raph1 (Ras association (RalGDS/AF-6) and pleckstrin homology domains 1)
- Rbm20 (RNA binding motif protein 20)
- Slc29a3 (solute carrier family 29 member 3)
- Slc43a2 (solute carrier family 43 member 2)
- Spib (Spi-B transcription factor)
- Stau1 (staufen double-stranded RNA binding protein 1)
- Stim2 (stromal interaction molecule 2)
- Tmem178b (transmembrane protein 178B)
- Tmem86a (transmembrane protein 86A)
- Tor3a (torsin family 3, member A)
- Unc5c (unc-5 netrin receptor C)
- Wac (WW domain containing adaptor with coiled-coil)
- Zic2 (Zic family zinc finger 2)
- Zmynd11 (zinc finger, MYND-type containing 11)

Predicted targets, score 90 to 100 (18):
Azin1, Lsm12, Ift81, Osbpl6, Ephb1, Jade1, Ifi44, Col1a2, Celf5, Dcaf10, Pla2g5, Cyp2e1, Napg, Cdyl2, Otud4, Bles03, Lrrc4c, Emc7

Transcript models since retired from RefSeq, score 80 or more (1):
NM_001173344

microRNA: rno-miR-193b-5p
